pulmonary tuberculosis
Xenopus laevis, Alliance of Genome Resources disease annotations

A tuberculosis that is a contagious disease located in lungs. The infection has symptom fever, has symptom cough, has symptom difficulty in breathing, has symptom inflammatory infiltrations, has symptom formation of tubercles, has symptom caseation, has symptom pleural effusion, and has symptom fibrosis.

Identifier: DOID:2957
Synonyms: Pulmonary Consumption; pulmonary consumptions; Pulmonary Phthises; Pulmonary Phthisis; pulmonary tuberculoses
Parent terms: is a tuberculosis; is a lung disease; is a Respiratory Tract Infections
Evidence codes: IEA electronic annotation

Associated genes (99):
- ifngr2.L (interferon gamma receptor 2 (interferon gamma transducer 1), gene 1 L homeolog): implicated via orthology, IEA based on IFNGR2 (Hsa)
- il6.L (interleukin 6 L homeolog): marker via orthology, IEA based on IL6 (Hsa)
- dusp14.S (dual specificity phosphatase 14 S homeolog): implicated via orthology, IEA based on DUSP14 (Hsa)
- alox5.S (arachidonate 5-lipoxygenase S homeolog): implicated via orthology, IEA based on ALOX5 (Hsa)
- cyp27b1.L (cytochrome P450 family 27 subfamily B member 1 L homeolog): implicated via orthology, IEA based on CYP27B1 (Hsa)
- dusp14.L (dual specificity phosphatase 14 L homeolog): implicated via orthology, IEA based on DUSP14 (Hsa)
- ada2.L (adenosine deaminase 2 L homeolog): marker via orthology, IEA based on ADA2 (Hsa)
- cd40lg.S (CD40 ligand (TNF superfamily, member 5, hyper-IgM syndrome) S homeolog): implicated via orthology, IEA based on CD40LG (Hsa)
- pdcd1.S (programmed cell death 1 S homeolog): marker via orthology, IEA based on PDCD1 (Hsa)
- atf3.S (activating transcription factor 3 S homeolog): marker via orthology, IEA based on ATF3 (Hsa)
- crp.2.S (C-reactive protein, pentraxin-related, gene 2 S homeolog): marker via orthology, IEA based on CRP (Hsa)
- ifngr2.S (interferon gamma receptor 2 (interferon gamma transducer 1), gene 1 S homeolog): implicated via orthology, IEA based on IFNGR2 (Hsa)
- gzma.L (granzyme A L homeolog): marker via orthology, IEA based on GZMA (Hsa)
- tlr2.L (toll like receptor 2 L homeolog): implicated via orthology, IEA based on TLR2 (Hsa) | marker via orthology, IEA based on TLR2 (Hsa)
- ccl5.L (chemokine (C-C motif) ligand 5 L homeolog): implicated via orthology, IEA based on CCL5 (Hsa) | marker via orthology, IEA based on CCL5 (Hsa)
- cd36.S (CD36 molecule (CD36 blood group) S homeolog): implicated via orthology, IEA based on CD36 (Hsa)
- il1b.S (interleukin 1 beta S homeolog): implicated via orthology, IEA based on IL1B (Hsa) | marker via orthology, IEA based on IL1B (Hsa)
- vdr.L (vitamin D receptor L homeolog): implicated via orthology, IEA based on VDR (Hsa)
- tnf.S (tumor necrosis factor S homeolog): implicated via orthology, IEA based on TNF (Hsa)
- mif.L (macrophage migration inhibitory factor L homeolog): implicated via orthology, IEA based on MIF (Hsa)
- irak1.L (interleukin 1 receptor associated kinase 1 L homeolog): implicated via orthology, IEA based on IRAK1 (Hsa)
- irak1.S (interleukin 1 receptor associated kinase 1 S homeolog): implicated via orthology, IEA based on IRAK1 (Hsa)
- egfr.S (epidermal growth factor receptor S homeolog): implicated via orthology, IEA based on EGFR (Hsa)
- cxcl10.S (C-X-C motif chemokine ligand 10 S homeolog): marker via orthology, IEA based on CXCL10 (Hsa)
- lta.L (lymphotoxin alpha L homeolog): implicated via orthology, IEA based on LTA (Hsa)
- il6r.L (interleukin 6 receptor L homeolog): marker via orthology, IEA based on IL6R (Hsa)
- cd36.L (CD36 molecule (CD36 blood group) L homeolog): implicated via orthology, IEA based on CD36 (Hsa)
- il6.S (interleukin 6 S homeolog): marker via orthology, IEA based on IL6 (Hsa)
- gstt1.L (glutathione S-transferase theta 1 L homeolog): implicated via orthology, IEA based on GSTT1 (Hsa)
- cxcl8a.L (C-X-C motif chemokine ligand 8a gene 1 L homeolog): marker via orthology, IEA based on CXCL8 (Hsa)
- foxp3.S (forkhead box P3 S homeolog): implicated via orthology, IEA based on FOXP3 (Hsa)
- tap2.L (transporter 2, ATP-binding cassette, sub-family B (MDR/TAP) L homeolog): implicated via orthology, IEA based on TAP2 (Hsa)
- atf3.L (activating transcription factor 3 L homeolog): marker via orthology, IEA based on ATF3 (Hsa)
- mbl2.L (mannose binding lectin 2 L homeolog): implicated via orthology, IEA based on MBL2 (Hsa)
- crp.L (C-reactive protein, pentraxin-related L homeolog): marker via orthology, IEA based on CRP (Hsa)
- ada.L (adenosine deaminase L homeolog): marker via orthology, IEA based on ADA (Hsa)
- tlr1.L (toll-like receptor 1 L homeolog): implicated via orthology, IEA based on TLR1 (Hsa) | marker via orthology, IEA based on TLR1 (Hsa)
- tlr8.L (toll like receptor 8 L homeolog): implicated via orthology, IEA based on TLR8 (Hsa)
- cyba.S (cytochrome b-245 alpha polypeptide S homeolog): implicated via orthology, IEA based on CYBA (Hsa)
- il18.L (interleukin 18 gene 1 L homeolog): marker via orthology, IEA based on IL18 (Hsa)
- tlr9.L (toll like receptor 9 L homeolog): implicated via orthology, IEA based on TLR9 (Hsa)
- il18.S (interleukin 18 gene 1 S homeolog): marker via orthology, IEA based on IL18 (Hsa)
- cxcl10.L (C-X-C motif chemokine ligand 10 L homeolog): marker via orthology, IEA based on CXCL10 (Hsa)
- chit1.S (chitinase 1 (chitotriosidase) S homeolog): marker via orthology, IEA based on CHIT1 (Hsa)
- clec4m.L (C-type lectin domain family 4 member M L homeolog): implicated via orthology, IEA based on CLEC4M (Hsa)
- nos2.S (nitric oxide synthase 2 S homeolog): implicated via orthology, IEA based on NOS2 (Hsa)
- ptpn22.L (protein tyrosine phosphatase non-receptor type 22 L homeolog): implicated via orthology, IEA based on PTPN22 (Hsa)
- egfr.L (epidermal growth factor receptor L homeolog): implicated via orthology, IEA based on EGFR (Hsa)
- adipoq.S (adiponectin, C1Q and collagen domain containing S homeolog): marker via orthology, IEA based on ADIPOQ (Hsa)
- gstm1.S (glutathione S-transferase mu 1 S homeolog): implicated via orthology, IEA based on GSTM1 (Hsa)
- ada2.S (adenosine deaminase 2 S homeolog): marker via orthology, IEA based on ADA2 (Hsa)
- jun.S (jun proto-oncogene S homeolog): implicated via orthology, IEA based on JUN (Hsa)
- nos2.L (nitric oxide synthase 2 L homeolog): implicated via orthology, IEA based on NOS2 (Hsa)
- ada.2.S (adenosine deaminase, gene 2 S homeolog): marker via orthology, IEA based on ADA (Hsa)
- gbe1.S (glucan (1,4-alpha-), branching enzyme 1 S homeolog): implicated via orthology, IEA based on GBE1 (Hsa)
- nfkbia.L (NFKB inhibitor alpha L homeolog): marker via orthology, IEA based on NFKBIA (Hsa)
- cyp27b1.S (cytochrome P450 family 27 subfamily B member 1 S homeolog): implicated via orthology, IEA based on CYP27B1 (Hsa)
- adipoq.L (adiponectin, C1Q and collagen domain containing L homeolog): marker via orthology, IEA based on ADIPOQ (Hsa)
- gbe1.L (glucan (1,4-alpha-), branching enzyme 1 L homeolog): implicated via orthology, IEA based on GBE1 (Hsa)
- ereg.S (epiregulin S homeolog): implicated via orthology, IEA based on EREG (Hsa)
- cd86.S (T-lymphocyte activation antigen CD86 S homeolog): marker via orthology, IEA based on CD86 (Hsa)
- lta.S (lymphotoxin alpha S homeolog): implicated via orthology, IEA based on LTA (Hsa)
- il4r.S (interleukin 4 receptor S homeolog): marker via orthology, IEA based on IL4R (Hsa)
- tnf.L (tumor necrosis factor L homeolog): implicated via orthology, IEA based on TNF (Hsa)
- cyba.L (cytochrome b-245 alpha polypeptide L homeolog): implicated via orthology, IEA based on CYBA (Hsa)
- vdr.S (vitamin D receptor S homeolog): implicated via orthology, IEA based on VDR (Hsa)
- crp.4.L (C-reactive protein, pentraxin-related, gene 4 L homeolog): marker via orthology, IEA based on CRP (Hsa)
- ddit3.S (DNA damage inducible transcript 3 S homeolog): marker via orthology, IEA based on DDIT3 (Hsa)
- il4r.L (interleukin 4 receptor L homeolog): marker via orthology, IEA based on IL4R (Hsa)
- cd40lg.L (CD40 ligand (TNF superfamily, member 5, hyper-IgM syndrome) L homeolog): implicated via orthology, IEA based on CD40LG (Hsa)
- il6r.S (interleukin 6 receptor S homeolog): marker via orthology, IEA based on IL6R (Hsa)
- foxp3.L (forkhead box P3 L homeolog): implicated via orthology, IEA based on FOXP3 (Hsa)
- cxcl8a.S (C-X-C motif chemokine ligand 8a gene 1 S homeolog): marker via orthology, IEA based on CXCL8 (Hsa)
- nfkbia.S (NFKB inhibitor alpha S homeolog): marker via orthology, IEA based on NFKBIA (Hsa)
- slc11a1.L (solute carrier family 11 member 1 L homeolog): implicated via orthology, IEA based on SLC11A1 (Hsa)
- ccl5.S (chemokine (C-C motif) ligand 5 S homeolog): marker via orthology, IEA based on CCL5 (Hsa) | implicated via orthology, IEA based on CCL5 (Hsa)
- c3.L (complement C3 L homeolog): marker via orthology, IEA based on C3 (Hsa)
- tlr6.L (toll like receptor 6 L homeolog): implicated via orthology, IEA based on TLR6 (Hsa)
- akt1.L (AKT serine/threonine kinase 1 L homeolog): implicated via orthology, IEA based on AKT1 (Hsa)
- pdcd1lg2.S (programmed cell death 1 ligand 2 S homeolog): marker via orthology, IEA based on PDCD1LG2 (Hsa)
- sftpa1.L (surfactant protein A1 L homeolog): implicated via orthology, IEA based on SFTPA1 (Hsa)
- gzma.S (granzyme A S homeolog): marker via orthology, IEA based on GZMA (Hsa)
- ereg.L (epiregulin L homeolog): implicated via orthology, IEA based on EREG (Hsa)
- alox5.L (arachidonate 5-lipoxygenase L homeolog): implicated via orthology, IEA based on ALOX5 (Hsa)
- ifng.L (interferon gamma L homeolog): implicated via orthology, IEA based on IFNG (Hsa)
- crp.2.L (C-reactive protein, pentraxin-related, gene 2 L homeolog): marker via orthology, IEA based on CRP (Hsa)
- ido2.L (indoleamine 2,3-dioxygenase 2 L homeolog): marker via orthology, IEA based on IDO1 (Hsa)
- cd86.L (T-lymphocyte activation antigen CD86 L homeolog): marker via orthology, IEA based on CD86 (Hsa)
- pdcd1lg2.L (programmed cell death 1 ligand 2 L homeolog): marker via orthology, IEA based on PDCD1LG2 (Hsa)
- itih4.S (inter-alpha-trypsin inhibitor heavy chain family member 4 S homeolog): marker via orthology, IEA based on ITIH4 (Hsa)
- ddit3.L (DNA damage inducible transcript 3 L homeolog): marker via orthology, IEA based on DDIT3 (Hsa)
- akt1.S (AKT serine/threonine kinase 1 S homeolog): implicated via orthology, IEA based on AKT1 (Hsa)
- ifng.S (interferon gamma S homeolog): implicated via orthology, IEA based on IFNG (Hsa)
- ada.S (adenosine deaminase S homeolog): marker via orthology, IEA based on ADA (Hsa)
- c3.S (complement C3 S homeolog): marker via orthology, IEA based on C3 (Hsa)
- jun.L (jun proto-oncogene L homeolog): implicated via orthology, IEA based on JUN (Hsa)
- il1b.L (interleukin 1 beta L homeolog): implicated via orthology, IEA based on IL1B (Hsa) | marker via orthology, IEA based on IL1B (Hsa)
- pdcd1.L (programmed cell death 1 L homeolog): marker via orthology, IEA based on PDCD1 (Hsa)
- tlr2.S (toll like receptor 2 S homeolog): implicated via orthology, IEA based on TLR2 (Hsa) | marker via orthology, IEA based on TLR2 (Hsa)
